# abnormal parotid gland morphology

Organism: Mus musculus
Source: Mouse Genome Informatics, Mammalian Phenotype annotations of single-gene genotypes

any structural anomaly of either of the largest of the major salivary glands situated below and in front of each ear

Genes whose perturbation gives this phenotype (3):
- Ccl21a (C-C motif chemokine ligand 21 (serine)): plt/plt PMID:16473829
- E2f1 (E2F transcription factor 1): E2f1<tm1Njd>/E2f1<tm1Njd> PMID:8653789
- Ccr7 (C-C motif chemokine receptor 7): Ccr7<tm1Rfor>/Ccr7<tm1Rfor> PMID:16473829

Further genes annotated to more specific terms (7):
- Six1 (sine oculis-related homeobox 1)
- Coro1c (coronin, actin binding protein 1C)
- Crim1 (cysteine rich transmembrane BMP regulator 1)
- Kcnn4 (potassium intermediate/small conductance calcium-activated channel, subfamily N, member 4)
- Gnptab (N-acetylglucosamine-1-phosphate transferase, alpha and beta subunits)
- Unk (unkempt family zinc finger)
- Bhlha15 (basic helix-loop-helix family, member a15)

Identifier: MP:0003452
Synonyms: abnormal external salivary gland morphology; abnormal glandula parotidea morphology; abnormal glandula parotis morphology
Parent terms: is a abnormal major salivary gland morphology; is a abnormal serous gland morphology
Child terms with annotated genes: absent parotid gland (1); increased parotid gland size (1); decreased parotid gland size (3); abnormal parotid gland acinus morphology (2)
